Set: abnormal circulating magnesium level
Species: Mus musculus (genes given as human orthologs)
Database: Harmonizome dataset MPO Gene-Phenotype Associations
Description: any anomaly in the blood concentration of magnesium (Mammalian Phenotype Ontology, MP_0001771)
Link: http://www.informatics.jax.org/searches/Phat.cgi?id=MP:0001771
Set type: phenotype
Association: gene-phenotype associations from phenotyping studies of knockout mice
Measurement: association by various assays depending on phenotype

Genes (22):
- ACTR6 (actin related protein 6)
- AKR1B1 (aldo-keto reductase family 1 member B)
- BBS4 (Bardet-Biedl syndrome 4)
- CALCB (calcitonin related polypeptide beta)
- CASR (calcium sensing receptor)
- CLDN16 (claudin 16)
- GIT2 (GIT ArfGAP 2)
- KEL (Kell metallo-endopeptidase (Kell blood group))
- LONRF3 (LON peptidase N-terminal domain and ring finger 3)
- MTA3 (metastasis associated 1 family member 3)
- SCG5 (secretogranin V)
- SLC12A1 (solute carrier family 12 member 1)
- SLC12A3 (solute carrier family 12 member 3)
- SLC20A2 (solute carrier family 20 member 2)
- SLC2A9 (solute carrier family 2 member 9)
- STK39 (serine/threonine kinase 39)
- TRIM45 (tripartite motif containing 45)
- TRMT10A (tRNA methyltransferase 10A)
- TRPM6 (transient receptor potential cation channel subfamily M member 6)
- TRPM7 (transient receptor potential cation channel subfamily M member 7)
- WNK4 (WNK lysine deficient protein kinase 4)
- XK (X-linked Kx blood group antigen, Kell and VPS13A binding protein)
